Organism: Homo sapiens
Source: DisGeNET, all sources
Class: Finding

Score 0.1 to 0.3 (56):
ALAS2 CHRNA4 CLCN1 COL9A1 COL9A2 TIMM8A DIAPH1 DMD DYNC1H1 EMD F2 F13A1 FECH FRG1 GABRG2 GCH1 GUCY2D HABP2 TACSTD2 MECP2 MTHFR MYH7 OCRL PMP22 PRNP
PRPS1 RPS29 SCN1A SH3BP2 SNRPN TPM2 TTN WT1 XPC CUBN AAAS PLA2G6 SPART SYNE2 SYNE1 CRB1 SMPX PNKD FLVCR1 PLCE1 GDAP1 NLGN3 UFSP2 LIMS2 PLEKHG5
NLGN4X ALS2 TMPRSS3 SPG11 AMN ADGRV1

Disease: Childhood onset
UMLS: C1837352
